Structure: inner ear mesenchyme
Species: Mus musculus
Database: Alliance of Genome Resources curated wild-type expression
Identifier: EMAPA:32885
Parent terms: is a ear mesenchyme; part of inner ear
Child terms with annotated genes: otic placode mesenchyme (1); otocyst mesenchyme (22); endolymphatic appendage mesenchyme (4); endolymphatic sac mesenchyme (1); labyrinth mesenchyme (1); vestibular component mesenchyme (62)
Aspect: anatomical structure

Genes expressed here (68):
- Dchs1 (dachsous cadherin related 1): (TS22, RNA in situ) PMID:16059920
- Gata2 (GATA binding protein 2): (TS23, immunohistochemistry) PMID:20652952; (TS19, RNA in situ) PMID:15499560
- Lmo2 (LIM domain only 2): (TS20, RNA in situ) PMID:16597514; (TS22, RNA in situ) PMID:16597514; 1 more
- Rarb (retinoic acid receptor, beta): (TS21, RNA in situ) PMID:2161730; (TS22, RNA in situ) PMID:1966045; 1 more
- Notch1 (notch 1): (TS23, RNA in situ) PMID:9858718; (TS26, RNA in situ) PMID:9858718
- Msn (moesin): (TS21, RNA in situ) PMID:15031101
- Igf2 (insulin-like growth factor 2): (TS21, RNA in situ) PMID:22159122
- Fam124b (family with sequence similarity 124, member B): (TS20, immunohistochemistry) PMID:23285124
- Axin2 (axin 2): (TS20, RNA in situ) PMID:34061174
- Apaf1 (apoptotic peptidase activating factor 1): (TS20, knock-in reporter) PMID:15105372
- Zic4 (zinc finger protein of the cerebellum 4): (TS19, RNA in situ) PMID:23606270; (TS20, RNA in situ) PMID:23606270; 1 more
- Tgfbi (transforming growth factor, beta induced): (TS22, RNA in situ) PMID:10913330
- Tnc (tenascin C): (TS21, RNA in situ) PMID:15031101
- Fgf7 (fibroblast growth factor 7): (TS24, RNA in situ) PMID:7655084; (TS22, RNA in situ) PMID:7655084
- Dct (dopachrome tautomerase): (TS16, RNA in situ) PMID:1280558; (TS22, RNA in situ) PMID:1280558; 8 more
- Gjb3 (gap junction protein, beta 3): (TS20, RNA in situ) PMID:14516671; (TS23, RNA in situ) PMID:14516671
- Fstl1 (follistatin-like 1): (TS20, RNA in situ) PMID:17129766; (TS21, RNA in situ) PMID:15031101
- Chd7 (chromodomain helicase DNA binding protein 7): (TS20, RNA in situ) PMID:16207732; (TS22, RNA in situ) PMID:16207732
- Pou3f4 (POU domain, class 3, transcription factor 4): (TS19, RNA in situ) PMID:18353863; (TS23, RNA in situ) PMID:23233153; 4 more
- Myh9 (myosin, heavy polypeptide 9, non-muscle): (TS24, immunohistochemistry) PMID:14594953
- Gdnf (glial cell line derived neurotrophic factor): (TS22, RNA in situ) PMID:8808409
- Rbp1 (retinol binding protein 1, cellular): (TS22, RNA in situ) PMID:1966045
- Usf2 (upstream transcription factor 2): (TS21, RNA in situ) PMID:15031101
- Prrx1 (paired related homeobox 1): (TS20, immunohistochemistry) PMID:11747080
- Hoxa2 (homeobox A2): (TS22, immunohistochemistry) PMID:30268353
- Mdk (midkine): (TS22, immunohistochemistry) PMID:7867507
- Pde4b (phosphodiesterase 4B, cAMP specific): (TS21, RNA in situ) PMID:15031101
- Fgfr2 (fibroblast growth factor receptor 2): (TS19, RNA in situ) PMID:16806848
- Tgfb3 (transforming growth factor, beta 3): (TS22, RNA in situ) PMID:10349630; (TS26, RNA in situ) PMID:10349630
- Gas1 (growth arrest specific 1): (TS20, RNA in situ) PMID:29139542
- Myh10 (myosin, heavy polypeptide 10, non-muscle): (TS24, immunohistochemistry) PMID:14594953
- Zic1 (zinc finger protein of the cerebellum 1): (TS21, RNA in situ) PMID:23606270; (TS20, RNA in situ) PMID:23606270; 1 more
- Ptn (pleiotrophin): (TS22, immunohistochemistry) PMID:7867507; (TS24, immunohistochemistry) PMID:7867507
- Col1a1 (collagen, type I, alpha 1): (TS26, RNA in situ) PMID:8204907
- Jag1 (jagged 1): (TS23, RNA in situ) PMID:9858718; (TS26, RNA in situ) PMID:9858718
- Zic2 (zinc finger protein of the cerebellum 2): (TS19, RNA in situ) PMID:23606270; (TS21, RNA in situ) PMID:23606270; 1 more
- Zic5 (zinc finger protein of the cerebellum 5): (TS20, RNA in situ) PMID:23606270; (TS19, RNA in situ) PMID:23606270; 1 more
- Prrx2 (paired related homeobox 2): (TS17, RNA in situ) PMID:12913075
- Ano6 (anoctamin 6): (TS26, RNA in situ) PMID:19059364
- Gsk3b (glycogen synthase kinase 3 beta): (TS22, immunohistochemistry) PMID:34547456
- Lum (lumican): (TS21, RNA in situ) PMID:15031101
- Kit (Kit proto-oncogene receptor tyrosine kinase): (TS21, RNA in situ) PMID:1280558
- Sdc1 (syndecan 1): (TS22, immunohistochemistry) PMID:7867507
- Gjb1 (gap junction protein, beta 1): (TS23, RNA in situ) PMID:14516671; (TS20, RNA in situ) PMID:14516671
- Crabp1 (cellular retinoic acid binding protein I): (TS22, RNA in situ) PMID:1966045
- Tgfbr2 (transforming growth factor, beta receptor II): (TS23, RNA in situ) PMID:8541216
- Ackr1 (atypical chemokine receptor 1): (TS22, immunohistochemistry) PMID:11444905
- Rara (retinoic acid receptor, alpha): (TS20, RNA in situ) PMID:12464434
- Tbx18 (T-box18): (TS26, RNA in situ) PMID:18353863; (TS19, RNA in situ) PMID:18353863; 5 more
- Rarg (retinoic acid receptor, gamma): (TS20, RNA in situ) PMID:12464434
- Maob (monoamine oxidase B): (TS19, RNA in situ) PMID:12900932
- Bmp4 (bone morphogenetic protein 4): (TS19, immunohistochemistry) PMID:12619129; (TS20, immunohistochemistry) PMID:12619129; 1 more
- Bsg (basigin): (TS21, RNA in situ) PMID:9639355
- Cdh11 (cadherin 11): (TS21, RNA in situ) PMID:15031101
- Ptch1 (patched 1): (TS23, RNA in situ) PMID:29139542
- Fat4 (FAT atypical cadherin 4): (TS22, RNA in situ) PMID:16059920
- Gata3 (GATA binding protein 3): (TS20, immunohistochemistry) PMID:11793341; (TS19, immunohistochemistry) PMID:11793341; 2 more
- Cdon (cell adhesion associated, oncogene regulated): (TS20, RNA in situ) PMID:29139542
- Col2a1 (collagen, type II, alpha 1): (TS20, RNA in situ) PMID:1879363; (TS22, RNA in situ) PMID:1879363; 1 more
- Six1 (sine oculis-related homeobox 1): (TS15, RNA in situ) PMID:14695375; (TS19, knock-in reporter) PMID:12834866
- Tcf15 (transcription factor 15): (TS20, RNA in situ) PMID:7597044
- Zic3 (zinc finger protein of the cerebellum 3): (TS19, RNA in situ) PMID:23606270; (TS20, RNA in situ) PMID:23606270; 1 more
- Coch (cochlin): (TS26, RNA in situ) PMID:18353863
- Sox9 (SRY (sex determining region Y)-box 9): (TS20, RNA in situ) PMID:18353863; (TS22, immunohistochemistry) PMID:19427409; 3 more
- Otos (otospiralin): (TS26, RNA in situ) PMID:18353863
- Boc (BOC cell adhesion associated, oncogene regulated): (TS21, RNA in situ) PMID:11891987
- Lrig2 (leucine-rich repeats and immunoglobulin-like domains 2): (TS20, knock-in reporter) PMID:24086156; (TS24, knock-in reporter) PMID:24086156
- Kitl (kit ligand): (TS21, RNA in situ) PMID:1280558

Further genes annotated to more specific terms (59):
- Dcn (decorin)
- Slc1a3 (solute carrier family 1 (glial high affinity glutamate transporter), member 3)
- Enpp2 (ectonucleotide pyrophosphatase/phosphodiesterase 2)
- Apod (apolipoprotein D)
- Odr4 (odr4 GPCR localization factor homolog)
- Smad5 (SMAD family member 5)
- Tbx1 (T-box 1)
- Smad1 (SMAD family member 1)
- Crym (crystallin, mu)
- Nnat (neuronatin)
- Hes6 (hairy and enhancer of split 6)
- Sema3d (sema domain, immunoglobulin domain (Ig), short basic domain, secreted, (semaphorin) 3D)
- Fgfr4 (fibroblast growth factor receptor 4)
- Lef1 (lymphoid enhancer binding factor 1)
- Akr1c6 (aldo-keto reductase family 1, member C6)
- Gpc3 (glypican 3)
- Cyp26a1 (cytochrome P450, family 26, subfamily a, polypeptide 1)
- Bcl2l1 (BCL2-like 1)
- Ca13 (carbonic anhydrase 13)
- Col9a1 (collagen, type IX, alpha 1)
- Adamts9 (ADAM metallopeptidase with thrombospondin type 1 motif 9)
- Fgf8 (fibroblast growth factor 8)
- Alcam (activated leukocyte cell adhesion molecule)
- Dusp7 (dual specificity phosphatase 7)
- Btd (biotinidase)
- Cldn11 (claudin 11)
- Adamts10 (ADAM metallopeptidase with thrombospondin type 1 motif 10)
- Inhba (inhibin beta-A)
- Arnt (aryl hydrocarbon receptor nuclear translocator)
- Aldh1a2 (aldehyde dehydrogenase family 1, subfamily A2)
- C1qa (complement component 1, q subcomponent, alpha polypeptide)
- Spry4 (sprouty RTK signaling antagonist 4)
- Wif1 (Wnt inhibitory factor 1)
- Cpz (carboxypeptidase Z)
- Etv1 (ets variant 1)
- Ca3 (carbonic anhydrase 3)
- Ntn1 (netrin 1)
- Npas3 (neuronal PAS domain protein 3)
- Ret (ret proto-oncogene)
- Arnt2 (aryl hydrocarbon receptor nuclear translocator 2)
- Cd44 (CD44 antigen)
- Pecam1 (platelet/endothelial cell adhesion molecule 1)
- Tgfa (transforming growth factor alpha)
- Aqp2 (aquaporin 2)
- Tex15 (testis expressed gene 15 meiosis and synapsis associated)
- Ca2 (carbonic anhydrase 2)
- Aif1 (allograft inflammatory factor 1)
- Col9a3 (collagen, type IX, alpha 3)
- Igfbp2 (insulin-like growth factor binding protein 2)
- Twist1 (twist basic helix-loop-helix transcription factor 1)
- Cnmd (chondromodulin)
- Smad9 (SMAD family member 9)
- Cyp26b1 (cytochrome P450, family 26, subfamily b, polypeptide 1)
- Col3a1 (collagen, type III, alpha 1)
- Sned1 (sushi, nidogen and EGF-like domains 1)
- Ets1 (Ets proto-oncogene 1, transcription factor)
- Egr1 (early growth response 1)
- Dusp9 (dual specificity phosphatase 9)
- Fgfr1 (fibroblast growth factor receptor 1)
